# congenital disorder of glycosylation type II(DOID:0050571)

Organism: Caenorhabditis elegans
Source: WormEnrichr library Human Diseases from WormBase 2018
Set type: genes linked to a human disease

Genes (9):
- cogc-4 (Conserved oligomeric Golgi complex subunit 4)
- cogc-6 (Conserved oligomeric Golgi complex subunit 6)
- gly-20 (Alpha-1,6-mannosyl-glycoprotein 2-beta-N-acetylglucosaminyltransferase)
- mogs-1 (Mannosyl-oligosaccharide glucosidase)
- ngat-1 (Beta-1,4-N-acetylgalactosaminyltransferase)
- nstp-10 (GDP-fucose transporter;Sugar phosphate transporter domain-containing protein)
- nstp-9 (Sugar phosphate transporter domain-containing protein)
- ugtp-1 (UDP-galactose translocator 1)
- Y54F10AL.1 (GDT1 family protein)
